Organism: Homo sapiens
Source: Rat Genome Database Pathway Ontology annotations
Evidence codes: TAS traceable author statement

Genes annotated directly (24):
- TOMM5 (translocase of outer mitochondrial membrane 5): TAS PMID:25542066; TAS PMID:25633533
- TIMM50 (translocase of inner mitochondrial membrane 50): TAS PMID:25542066; TAS PMID:25633533
- TIMM44 (translocase of inner mitochondrial membrane 44): TAS PMID:25542066
- TOMM7 (translocase of outer mitochondrial membrane 7): TAS PMID:25542066; TAS PMID:25633533
- TOMM70 (translocase of outer mitochondrial membrane 70): TAS PMID:25542066; TAS PMID:25633533
- TOMM20 (translocase of outer mitochondrial membrane 20): TAS PMID:25542066; TAS PMID:25633533
- TIMM21 (translocase of inner mitochondrial membrane 21): TAS PMID:25542066; TAS PMID:25633533
- GRPEL2 (GrpE like 2, mitochondrial): TAS PMID:25542066
- TOMM40 (translocase of outer mitochondrial membrane 40): TAS PMID:25542066; TAS PMID:25633533
- IMMP2L (inner mitochondrial membrane peptidase subunit 2): TAS PMID:22172993
- TIMM17A (translocase of inner mitochondrial membrane 17A): TAS PMID:25542066; TAS PMID:25633533
- IMMP1L (inner mitochondrial membrane peptidase subunit 1): TAS PMID:22172993
- GRPEL1 (GrpE like 1, mitochondrial): TAS PMID:25542066
- PAM16 (presequence translocase associated motor 16): TAS PMID:25542066
- TIMM23 (translocase of inner mitochondrial membrane 23): TAS PMID:25542066; TAS PMID:25633533
- DNAJC19 (DnaJ heat shock protein family (Hsp40) member C19): TAS PMID:25542066
- XPNPEP3 (X-prolyl aminopeptidase 3): TAS PMID:22172993
- HSPA9 (heat shock protein family A (Hsp70) member 9): TAS PMID:25542066
- MIPEP (mitochondrial intermediate peptidase): TAS PMID:22172993
- PMPCB (peptidase, mitochondrial processing subunit beta): TAS PMID:22172993
- ROMO1 (reactive oxygen species modulator 1): TAS PMID:25542066; TAS PMID:25633533
- PMPCA (peptidase, mitochondrial processing subunit alpha): TAS PMID:22172993
- TOMM22 (translocase of outer mitochondrial membrane 22): TAS PMID:25542066; TAS PMID:25633533
- TOMM6 (translocase of outer mitochondrial membrane 6): TAS PMID:25542066; TAS PMID:25633533

Pathway: presequence pathway of mitochondrial protein import
A classical pathway of mitochondrial protein import that delivers matrix resident and some of the inner membrane proteins. The precursor proteins are synthesized with an amino terminal peptide extension - the presequence. Translocase complexes, chaperones and processing enzymes cooperate in the process.
Identifier: PW:0002137
Parent terms: is a mitochondrial protein import pathway
